microRNA set: GO0010740 positive regulation of intracellular protein kinase cascade
Species: Mus musculus
Database: miEAA, miRWalk GO mature

microRNAs (8):
mmu-miR-150-5p, mmu-miR-16-5p, mmu-miR-7b-5p, mmu-miR-93-5p, mmu-miR-20b-5p, mmu-miR-340-5p, mmu-miR-30e-5p, mmu-miR-9-5p
